Gene list: GOCC_DENDRITE_CYTOPLASM
Species: Mus musculus
Database: MSigDB 2026.2.Mm, GO cellular component
Description: dendrite cytoplasm
Exact source: GO:0032839

Members (45):
Trak2, Map2k1, Kif5a, Abhd12, Kif5b, Kif5c, Baiap2, Pick1, Septin9, Kifc2, Gria2, Hpca, Canx, Stau1, Cdkl5, Klhl17, Gabarapl1, Kcnab1, Grik3, Kif1a, Mapk1, Wasf1, Kif21b, Kifap3, Mapk8,
Stau2, Oprm1, Wls, Map2k4, Camk2a, Flot2, Ada, Kif3a, Hip1r, Lrrk2, Zc3h14, Rab17, Sod1, Uhmk1, Abhd13, Kif17, Map2, Kif3b, Dlg4, Grik2
